Disease: Keratosis Palmoplantaris with Periodontopathia and Onychogryposis
Species: Rattus norvegicus
Database: Rat Genome Database disease ontology annotations
Identifier: DOID:9001957
Synonyms: Cochin Jewish disorder; Haim-Munk syndrome; HMS
Parent terms: is a Papillon-Lefevre disease; is a Acro-Osteolysis
Evidence codes: ISO sequence orthology

Genes annotated directly (1):
- Ctsc (cathepsin C): ISO from OMIM; ISO from ClinVar PMID:10581027; ISO from CTD PMID:10662807
